Organism: Rattus norvegicus
Source: Alliance of Genome Resources disease annotations
Evidence codes: IEA electronic annotation; IEP expression pattern

Associated genes (6):
- Dmrta2 (DMRT-like family A2): implicated via orthology, IEA based on DMRTA2 (Hsa)
- Emx2 (empty spiracles homeobox 2): implicated via orthology, IEA based on EMX2 (Hsa)
- Foxp1 (forkhead box P1): marker via orthology, IEA based on FOXP1 (Hsa)
- Hcn1 (hyperpolarization-activated cyclic nucleotide-gated potassium channel 1): marker, IEP PMID:20618401
- Pten (phosphatase and tensin homolog): implicated via orthology, IEA based on PTEN (Hsa)
- Six3 (SIX homeobox 3): implicated via orthology, IEA based on SIX3 (Hsa)

Further genes annotated to more specific terms (281):
Aars1, Aars2, Acta1, Acta2, Actb, Actbl2, Actc1, Actg1, Actg1-ps4, Actg1l1, Actg2, Adarb1, Adgrg1, Ankle2, Apc2, Arf1, Arfgef2, Arx, Asns, Aspm, Atp1a2, Atr, Auts2, B3galnt2, B4gat1,
Blm, Bmp4, Brwd3, Bub1, Bub1b, Camsap1, Cars1, Cask, Ccdc32, Cdk18, Cdk4, Cdk5, Cdk5r1, Cdk5r2, Cdk5rap2, Cdk6, Cenatac, Cenpe, Cenpf, Cenpt, Cep135, Cep152, Cep57, Cep85l, Chd3,
Chka, Chkb, Cit, Ckap2l, Col4a1, Col4a2, Copb1, Copb2, Cox7b, Cpap, Cradd, Crppa, Csnk1a1, Csnk1d, Csnk1e, Ctag2, Ctag2l1, Ctag2l2, Ctnna2, Ctu2, Dag1, Dcx, Dhx37, Diaph1, Diaph2,
Diaph3, Dna2, Dnmt3a, Dohh, Donson, Dph1, Dtymk, Dync1h1, Dync1i2, Eftud2, Eif2s3, Eif2s3y, Eif4ebp1, Eif5a, Ermard, Esco2, Esco2-ps2, Etnk1, Etnk2, Exoc7, Exosc1, Fam20c, Fig4, Fkrp, Fktn,
Flna, Flvcr1, Fmo1, Fmo13, Fmo2, Fmo3, Fmo4, Fmo5, Fmo6, Fmo9, Fmol, Gemin4, Gmppb, Gon4l, Gon7, Gtf3c3, Hic1, Hmgb3, Hmgb3l1, Huwe1, Ier3ip1-ps1, Ifng, Igf1, Kat6a, Katnb1,
Kcna4, Kif11, Kif14, Kif20b, Kif26a, Kif2a, Kif5c, Knl1, Lage3, Lamb1, Large1, Lmnb1, Lmnb2, Macf1, Mad1l1, Mad2l1, Manf, Map1b, Mapkbp1, Mcph1, Med17, Meis2, Mfsd2a, Mmp9, Mnt,
Msmo1, Mycn, Mycs, Nans, Nars1, Ncapd2, Ncapd3, Ncaph, Nde1, Ndel1, Nedd4l, Nhej1, Nos1, Nos2, Nos3, Nsd1, Nsdhl, Nsmce2, Nudc, Nup107, Nup133, Nup37, Ocln, Odf2, Osgep,
Ovca2, Pafah1b1, Pcnt, Pdcd6ip, Phc1, Phgdh, Pidd1, Plaa, Plekhg2, Plk4, Pnkp, Pomgnt1, Pomgnt2, Pomk, Pomt1, Pomt2, Ppil1, Ppp1r15b, Prune1, Psat1, Psmb1, Ptpmt1, Pus7, Rab18, Rab3gap1,
Rab3gap2, Rad50, Rbbp8, Reln, Rheb, Rhebl1, Rpl10, Rpl10-ps14, Rpl10l, Rrp7a, Rttn, Rxylt1, Sars1, Sass6, Slc1a4, Slc25a19, Slc9a6, Slf2, Smc5, Smpd4, Spop, Stambp, Stil, Strada, Tbc1d20,
Tcp10b, Tmtc3, Tmx2, Tp53rka, Tp53rkb, Tp73, Tprkb, Trappc14, Trio, Trip13, Trmt10a, Tsc1, Tsc2, Tti1, Tuba1a, Tuba1a-ps1, Tuba1b, Tuba1c, Tuba3a, Tuba3b, Tuba4a, Tuba8, Tubal3, Tubb1, Tubb2a,
Tubb2b, Tubb3, Tubb4a, Tubb4b, Tubb5, Tubb6, Tubg1, Tubg2, Tubgcp2, Tubgcp4, Tubgcp6, Ube3b, Vps13a, Vps13b, Vps13c, Wars1, Wdfy3, Wdfy4, Wdr4, Wdr62, Wdr73, Wdr75, Wdr81, Wls, Xrcc4,
Yipf5, Yrdc, Ywhae, Zeb2, Zfp335, Zic3

Disease: complex cortical dysplasia with other brain malformations
A brain disease characterized by aberrant neuronal migration and disturbed axonal guidance resulting in variable brain malformations.
Identifier: DOID:0090131
Synonyms: CDCBM; cerebral cortical dysplasia; cerebral cortical dysplasias; Cortical Development Malformation; Cortical Dysplasia; Cortical Dysplasias
Parent terms: is a Nervous System Malformations; is a brain disease
Child terms with annotated genes: complex cortical dysplasia with other brain malformations 9 (1); complex cortical dysplasia with other brain malformations 12 (1); complex cortical dysplasia with other brain malformations 11 (1); complex cortical dysplasia with other brain malformations 10 (1); complex cortical dysplasia with other brain malformations 13 (1); complex cortical dysplasia with other brain malformations 14A (1); complex cortical dysplasia with other brain malformations 14B (1); complex cortical dysplasia with other brain malformations 15 (1); complex cortical dysplasia with other brain malformations 7 (9); complex cortical dysplasia with other brain malformations 2 (1); complex cortical dysplasia with other brain malformations 3 (1); complex cortical dysplasia with other brain malformations 5 (1); complex cortical dysplasia with other brain malformations 6 (1); complex cortical dysplasia with other brain malformations 1 (8); complex cortical dysplasia with other brain malformations 4 (2); CK syndrome (1); Malformations of Cortical Development, Group III (15); Malformations of Cortical Development, Group II (69); Malformations of Cortical Development, Group I (210)
